microRNA set: GO0031274 positive regulation of pseudopodium assembly
Species: Mus musculus
Database: miEAA, miRWalk GO mature

microRNAs (12):
mmu-miR-133a-3p, mmu-miR-222-3p, mmu-miR-301b-3p, mmu-miR-30e-5p, mmu-miR-340-5p, mmu-miR-425-5p, mmu-miR-26a-5p, mmu-miR-494-3p, mmu-miR-149-5p, mmu-miR-1a-3p, mmu-miR-124-3p, mmu-miR-221-3p
